# Nasal Type Extranodal NK/T-Cell Lymphoma

Organism: Homo sapiens
Source: DisGeNET, all sources
Class: Neoplastic Process

Score 0.3 or more (3):
- JAK3 (Janus kinase 3)
- STAT5B (signal transducer and activator of transcription 5B)
- CFLAR (CASP8 and FADD like apoptosis regulator)

Score below 0.1, mostly text-mined (50):
NCAM1, ASRGL1, PDLIM7, TNFRSF8, PRDM1, SOAT1, TRBV20OR9-2, STAT3, CD274, CREBZF, TMTC3, ASPG, ABO, MS4A1, EZH2, PDCD1, ABCB1, TP53, GNLY, KRT20, ADM, BCL2, ELF4, ETS1, FCGR3A,
FCGR3B, GZMH, GZMB, IL2, IL4, KIT, KLRD1, LAG3, MEFV, MME, MYC, NOS1, NOS2, PLOD2, POU2F2, PTPRC, SLC22A2, TIA1, TNFAIP3, EOMES, PLK2, TBC1D9, BCOR, HAVCR2, MIR223

UMLS: C0392788
